Organism: Homo sapiens
Source: ChEA3 tissue library, fibroblast
Content: genes co-expressed with the factor in samples of this tissue

Co-expressed genes (300):
NKX1-2 MYCN GLT1D1 CBLN1 CAMKV PRDM14 TUBB2B GLDC ZIC3 ZSCAN10 YBX2 CBX2 SALL4 RCC2 LRRN1 KIF26A VRTN TNFRSF8 PDZD4 FGF4 LIN28A CLDN6 EPCAM IGF2BP1 CNTNAP2
SEMA6A FGFR2 TRIM71 SEPHS1 DNMT3B CCDC88C PLEKHG4B TENT5B CECR2 SPTBN2 RCOR2 SLC7A3 F11R JARID2 VANGL2 CXADR LIN28B ADD2 CRIPTO NTS SYT6 CDH1 COBL VASH2 BEND4
UGT3A2 SALL2 IGDCC3 TRIM24 ALPL CACNA1B GRIK5 SMPDL3B GABRB3 WNK2 IQGAP2 GPC4 ZIC2 FGF19 FBN3 RNF44 IL17RD CUX2 PPM1B CNMD IGLON5 TERF1 GALNT8 NBEAL2 NMRK2
TUNAR FRAT2 AIF1L RBM47 KCNQ2 JPH1 AFDN KDR APELA CGNL1 PHF21B L1TD1 FOXD3 TMEM125 LRATD2 PROM1 ESRP1 KLHL23 KCNG3 CELSR3 COL9A3 N4BP3 PNMA3 LSR PHC1
LPCAT1 CD24 CARMIL2 PTPRZ1 PPP1R1A SBK1 IGSF9 RBM38 SEMA4D CBS CRABP1 PTPN6 SCG3 SORL1 GAL3ST3 SINHCAF MUC3A PRKCQ ZFP42 ARID3B ADGRV1 ACVR2B CACNG5 USP9X SLC16A1
CBLC HAS3 AP1M2 KDF1 SYT3 PIM2 PCDHA11 MBTD1 EPHA1 NASP MAL2 CARD11 RESF1 GRB7 VN1R51P TBX22 GDF3 CGN CHST4 PODXL FAM220CP USP44 GRID2 C13orf42 IGSF9B
NMU ARHGAP45 SLC16A9 FGFR4 AASS CTSV PRSS8 PCDH1 RP5-875O13.7 NKAIN1 MDN1 VWDE EPHX3 ARHGEF16 HTR3A LLGL2 SPINT1 TDRP ARHGAP4 BEND3 TRIM28 PALD1 JPH3 CACNA2D2 CDH3
TC2N GALNT17 CDC42BPG PSIP1 HCN4 CALB1 COL26A1 PLCH1 DSC2 PRKCG PRKX IGF2BP3 FNBP1L FHDC1 LARGE2 KIF21B TJP3 RP11-255H23.2 RPS6KA1 PROKR1 UNC13A ZNF738 ATP12A DSG2 GCNT2
KCNK5 RAB19 MEX3A TMEM151B MAP7 SOX13 DENND1C HTR2C SPSB4 PRSS45P MSH2 TEX15 GPRIN2 FAM169A PCDHA12 SLC37A1 STRBP FZD3 RBPMS2 PLAAT5 RIMS4 ERBB2 SNRPN B3GNT7 PIK3R5
CLDN7 PDE7A CACHD1 KIRREL2 LINGO1 PRR36 ZNF423 HSD11B2 NODAL HOOK1 CYP2S1 NUDT10 TET1 PTPRD POLR3G TBXT CRIP3 LAPTM4B NALF2 NLGN4X FHIP1A RP11-547M24.1 USP28 ZNF204P RP5-862P8.2
RAB11FIP4 PROKR2 XKR7 DCAF12L1 PREX2 HMGB3 STK26 NECTIN1 ABHD12B PALM3 TAFA4 LHFPL4 CHD7 NANOG FXYD6 TTLL4 FRAS1 EPB41L4B ST14 LCK LY6L LARP7 UNG OTX2 NLN
SERPINB9 ZNF525 PASK ANAPC1 TSTD1 LRPPRC DEPDC1B MEGF10 COCH RIMS3 TMEFF1 CRYGEP RHPN1 GRM4 KDM1A GJA1 B4GALNT4 HIC2 TCF15 CRMP1 CELSR2 NLRP2 RPL39L WNK3 GRK3

Transcription factor: SALL3 (spalt like transcription factor 3)
